# nephrotic syndrome type 13

Organism: Rattus norvegicus
Source: Alliance of Genome Resources disease annotations
Evidence codes: IEA electronic annotation

A familial nephrotic syndrome characterized by early onset of steroid-resistant nephrotic syndrome and focal segmental glomerulosclerosis that has material basis in homozygous mutation in the NUP205 gene on chromosome 7q33.

Associated genes (1):
- Nup205 (nucleoporin 205): implicated via orthology, IEA based on NUP205 (Hsa)

Identifier: DOID:0080381
Synonyms: NPHS13; NUP205-RELATED CONDITION
Parent terms: is a autosomal recessive disease; is a familial nephrotic syndrome
